Organism: Homo sapiens
Source: ChEA3 tissue library, osteoblast
Content: genes co-expressed with the factor in samples of this tissue

Co-expressed genes (300):
PXDN CDC42BPB ANKRD11 GOLGA2 ARHGEF7 ARL8A TOM1L2 SIAH2 ZNF532 NLRX1 ERC1 DIP2C MTF1 FSTL3 PRKAB2 PRDM2 FAM120B DLG3 GRB10 MEF2D SH3RF1 ANO6 UTP14C OS9 RHBDD1
COL5A1 BICD2 RNF216 EHD2 NAV1 SPRYD3 ATP2B4 ZNF827 ATXN1 PVR NACC2 KCTD10 HSPG2 JRKL DIXDC1 CLSTN1 ATRN TADA2B BCL9 RAB6A AMMECR1 WIZ CHST3 STBD1 RIC1
LRRFIP1 COL5A2 GOLIM4 TNS1 PDPK1 ARID1A DOCK7 VLDLR USP47 PCGF3 FERMT2 STT3A FAM114A1 TES LBH OSBPL9 ARHGEF2 CLASP1 TMCC1 ZNF275 FITM2 FKBP15 KLF7 MPRIP BCL9L
CUEDC1 COBLL1 ATOSB SPARC DNAAF9 SEPTIN5 AKT3 FN1 RCAN1 UBE3B RRBP1 SASH1 YAP1 STIMATE ZDHHC9 ANO10 VKORC1L1 CYB5R3 KLHDC10 CEP104 SYNJ1 NPTN RUSC2 PICALM CHSY3
STX2 GRIA3 GALNT2 GADD45B RNF111 KBTBD7 ZNF41 TXNDC11 DACT1 TET3 ROCK1 INHBA NDEL1 ENTPD5 FAM220A EIF4G3 MTMR9 GARRE1 PLPPR2 FAM171A1 GOLGA1 LAMC1 SHOC2 CRYAB ARSJ
WDR47 IGF2R ATP10A DLGAP4 TTLL1 LIX1L ATP7A MXD1 TMEM260 CLIP1 GPX8 SMURF1 CHSY1 MYO9B GFPT1 PRR14L MEX3B ZNF217 FAM3C2P CTNND1 TMEM268 LRRC8A XXYLT1 TYW1 ARID5B
ATXN1L TBC1D9 ADH6 SEC24D ASNS MCU CREB3L1 WDR44 UBQLN2 FBXO42 MARVELD1 TSC22D2 OSBP ZNF362 KCTD15 SPAAR EPRS1 GCC1 PIGS ARHGAP1 NID2 CAMKK2 ACVR1 COG5 BMP1
BTBD7 VPS37A CKAP4 HSPA8P4 SEC16A CDH2 PXDC1 RPS11P5 FNDC3B AAK1 CTIF MBTPS2 RAB11FIP5 JAZF1 MAP7D3 ZNF25 KLHL20 DUSP16 IKZF4 LRP12 ARHGEF10 USP7 C17orf107 LRRFIP1P1 KDM6B
GSK3B RBFOX2 XXBAC-B562F10.11 C5orf24 WDR41 THSD4 ATF7 GIT2 PHF20 SLC35E1 SSH1 MSRB3 UBE2Q1 ENTPD4 ADCY7 GZF1 TP53BP2 P3H1 MPHOSPH8 TRIQK PLOD3 LMOD1 LIMS2 PTPN21 UGGT2
CNOT4 SGCD ATP7B SKI TMEM181 PEDS1-UBE2V1 KCTD21 LOXL2 ALDH1L2 DGKI MYO5A PABIR1 MEGF8 COL4A2 SMARCA2 OCRL TMEM127 ROBO1 SYNC FOXN3 AGA RP11-274B21.12 TMEM43 ZNF425 CCDC174
MMP16 PGM2L1 GARS1 BACE1 TMEM47 SLC8A1 PPP1R12A JDP2 PRKACB SLC33A1 COL4A1 PHTF2 SIRPA CHPF RBAK SLC1A4 CACHD1 TXNDC15 BICRAL C11orf24 PIP5K1C RAB5B SLC35B4 TBC1D25 YWHAG
ZBTB45 COL3A1 TFCP2 CLCN3 INPP5A CTTNBP2NL NOTCH3 SLC38A1 DAAM2 RAB10 DCAF5 NIPAL3 FUBP3 TATDN2P3 GALNT4 DICER1 CALU TBC1D2B RALGAPA2 GPAT4 SEC63 EPS8 TAF1 MTMR10 SYVN1

Transcription factor: CUX1 (cut like homeobox 1)
